# LINC02818

Organism: Homo sapiens
Source: Enrichr library lncHUB lncRNA Co-Expression
Set type: genes whose expression correlates most with the named gene across public RNA-seq samples
Resource: https://amp.pharm.mssm.edu/lnchub/

Genes (100):
- A1CF (APOBEC1 complementation factor)
- AADAC (arylacetamide deacetylase)
- ABCB11 (ATP binding cassette subfamily B member 11)
- ABCB4 (ATP binding cassette subfamily B member 4)
- ABCG8 (ATP binding cassette subfamily G member 8)
- ADCY10 (adenylate cyclase 10)
- ADH6 (alcohol dehydrogenase 6 (class V))
- AGMO (alkylglycerol monooxygenase)
- ALB (albumin)
- ANG (angiogenin)
- ANGPTL3 (angiopoietin like 3)
- AOX1 (aldehyde oxidase 1)
- APCS (amyloid P component, serum)
- APOA5 (apolipoprotein A5)
- APOB (apolipoprotein B)
- APOC4 (apolipoprotein C4)
- APOC4-APOC2 (APOC4-APOC2 readthrough (NMD candidate))
- APOH (apolipoprotein H)
- AQP9 (aquaporin 9)
- ASGR1 (asialoglycoprotein receptor 1)
- ASGR2 (asialoglycoprotein receptor 2)
- C4BPA (complement component 4 binding protein alpha)
- C4BPB (complement component 4 binding protein beta)
- C8A (complement C8 alpha chain)
- C8G (complement C8 gamma chain)
- CCL16 (C-C motif chemokine ligand 16)
- CDO1 (cysteine dioxygenase type 1)
- CFH (complement factor H)
- CFHR1 (complement factor H related 1)
- CFHR2 (complement factor H related 2)
- CFHR4 (complement factor H related 4)
- CFHR5 (complement factor H related 5)
- CLDN14 (claudin 14)
- CPB2 (carboxypeptidase B2)
- CPN2 (carboxypeptidase N subunit 2)
- CYP2C9 (cytochrome P450 family 2 subfamily C member 9)
- CYP3A4 (cytochrome P450 family 3 subfamily A member 4)
- CYP8B1 (cytochrome P450 family 8 subfamily B member 1)
- EPHX1 (epoxide hydrolase 1)
- F11 (coagulation factor XI)
- F12 (coagulation factor XII)
- F13B (coagulation factor XIII B chain)
- F2 (coagulation factor II, thrombin)
- F5 (coagulation factor V)
- F7 (coagulation factor VII)
- FH (fumarate hydratase)
- FMO3 (flavin containing dimethylaniline monoxygenase 3)
- G6PC1 (glucose-6-phosphatase catalytic subunit 1)
- GCKR (glucokinase regulator)
- GOLT1A (golgi transport 1A)
- HAO1 (hydroxyacid oxidase 1)
- HJV (hemojuvelin BMP co-receptor)
- HPD (4-hydroxyphenylpyruvate dioxygenase)
- HPX (hemopexin)
- HSD11B1 (hydroxysteroid 11-beta dehydrogenase 1)
- ITIH1 (inter-alpha-trypsin inhibitor heavy chain 1)
- ITIH4 (inter-alpha-trypsin inhibitor heavy chain 4)
- KLHL20 (kelch like family member 20)
- MASP2 (MBL associated serine protease 2)
- MAT1A (methionine adenosyltransferase 1A)
- MLXIPL (MLX interacting protein like)
- MTHFD1 (methylenetetrahydrofolate dehydrogenase, cyclohydrolase and formyltetrahydrofolate synthetase 1)
- MTTP (microsomal triglyceride transfer protein)
- NADK2 (NAD kinase 2, mitochondrial)
- NAGS (N-acetylglutamate synthase)
- NIT1 (nitrilase 1)
- NR1I3 (nuclear receptor subfamily 1 group I member 3)
- OLFML2B (olfactomedin like 2B)
- OSGIN1 (oxidative stress induced growth inhibitor 1)
- PAH (phenylalanine hydroxylase)
- PC (pyruvate carboxylase)
- PECR (peroxisomal trans-2-enoyl-CoA reductase)
- PIPOX (pipecolic acid and sarcosine oxidase)
- PKLR (pyruvate kinase L/R)
- PLG (plasminogen)
- POR (cytochrome p450 oxidoreductase)
- PPP1R3G (protein phosphatase 1 regulatory subunit 3G)
- PRKAB2 (protein kinase AMP-activated non-catalytic subunit beta 2)
- PROC (protein C, inactivator of coagulation factors Va and VIIIa)
- PROX1 (prospero homeobox 1)
- RBP4 (retinol binding protein 4)
- RGSL1 (regulator of G protein signaling like 1)
- SEC16B (SEC16 homolog B, endoplasmic reticulum export factor)
- SERPINA10 (serpin family A member 10)
- SERPINC1 (serpin family C member 1)
- SERPIND1 (serpin family D member 1)
- SLC13A5 (solute carrier family 13 member 5)
- SLC22A25 (solute carrier family 22 member 25)
- SLC27A5 (solute carrier family 27 member 5)
- SLC2A2 (solute carrier family 2 member 2)
- SLC30A10 (solute carrier family 30 member 10)
- SLC38A3 (solute carrier family 38 member 3)
- SLCO1B1 (solute carrier organic anion transporter family member 1B1)
- TADA1 (transcriptional adaptor 1)
- TFR2 (transferrin receptor 2)
- TOR1AIP2 (torsin 1A interacting protein 2)
- TTPA (alpha tocopherol transfer protein)
- UGT2B15 (UDP glucuronosyltransferase family 2 member B15)
- UGT2B4 (UDP glucuronosyltransferase family 2 member B4)
- UPB1 (beta-ureidopropionase 1)
